Organism: Drosophila melanogaster
Source: Gene Ontology annotations
Aspect: biological process
Evidence codes: IEA electronic annotation

Genes annotated directly (3):
- FASN1 (Fatty acid synthase 1): involved in, IEA
- FASN2 (Fatty acid synthase 2): involved in, IEA
- FASN3 (Fatty acid synthase 3): involved in, IEA

Further genes annotated to more specific terms (190):
AANATL2, Abcd1, Abcd3, Acadvl, Acat1, Acbp1, Acbp2, Acbp3, Acbp4, Acbp5, Acbp6, ACC, ACOX1, Acox3, Acox57D-d, Acox57D-p, Acsf2, Acsf3, Acsl, Acsx1L, Acsx1R, Acsx2, Acsx3, Acsx4, AdipoR,
Agxt, Akr1B, Ald1, Ald2, Amacr, Arc42, ATPCL, Baldspot, beg, bgm, bond, Btnd, CDase, CG11241, CG11249, CG11601, CG12170, CG12229, CG13334, CG14130, CG14881, CG15531, CG16904, CG16935, CG17544,
CG17597, CG17821, CG17999, CG18586, CG18609, CG2964, CG30008, CG31075, CG31141, CG31522, CG31523, CG31673, CG33090, CG33110, CG3603, CG3625, CG3626, CG3699, CG3902, CG3961, CG4563, CG4586, CG4592, CG4594, CG4598,
CG4830, CG4860, CG5112, CG5191, CG5265, CG5326, CG5568, CG6149, CG6178, CG6650, CG6660, CG6984, CG7024, CG7059, CG7069, CG7322, CG7362, CG7900, CG7910, CG7920, CG8534, CG8630, CG8778, CG8814, CG8834,
CG8839, CG9010, CG9458, CG9459, CG9547, CG9577, CG9743, CG9747, CG9961, CG9993, CPT2, CRAT, CROT, Cyp6a8, Dci, Desat1, Desat2, DJ-1alpha, dj-1beta, Dld, Echs1, Egm, Elo68alpha, Elo68beta, eloF,
Elovl7, Eno, Etf-QO, Etfb, Faa, Fad2, Fatp1, Fatp2, Fatp3, Gapdh1, Gapdh2, Gip, Gpdh1, Hacd1, Hacd2, Hacl, Had1, Had2, Hex-A, Hex-C, Hex-t2, hll, Hydr1, Hydr2, inaE,
Kua, Kyat, Las, Ldh, Lipt2, Lpin, Mcad, Mfe2, Mtpalpha, Mtpbeta, muc, ND-ACP, pdgy, Pdha, Pdhb, Pdk, Pdp, Pex10, Pex16, Pex3, Pfk, Pgi, Pgk, Pglym78, Pglym87,
Pgm1, Pxt, PyK, Sc2, SCAP, ScpX, scu, sit, Sodh1, SREBP, Su(P), Tpi, wal, whd, yip2

GO term: monocarboxylic acid metabolic process
The chemical reactions and pathways involving monocarboxylic acids, any organic acid containing one carboxyl (COOH) group or anion (COO-).
Identifier: GO:0032787
Synonyms: monocarboxylate metabolic process; monocarboxylic acid metabolism
Parent terms: is a carboxylic acid metabolic process
Child terms with annotated genes: acetate metabolic process (1); lactate metabolic process (2); pyruvate metabolic process (36); fatty acid metabolic process (143); biotin metabolic process (1); bile acid metabolic process (2); glycolate metabolic process (2); glucuronate metabolic process (5); kynurenic acid metabolic process (1); retinoic acid metabolic process (1); glyoxylate metabolic process (4); monocarboxylic acid catabolic process (64); monocarboxylic acid biosynthetic process (58)
